Atg8 activating enzyme activity
Homo sapiens, Gene Ontology annotations

Catalysis of the activation of the small ubiquitin-related modifier APG8, through the formation of an ATP-dependent high-energy thiolester bond.

Identifier: GO:0019779
Synonyms: APG7
Parent terms: is a ubiquitin-like modifier activating enzyme activity
Aspect: molecular function
Evidence codes: IBA biological aspect of ancestor; IEA electronic annotation; ISS sequence or structural similarity

Genes annotated directly (1):
- ATG7 (autophagy related 7): enables, ISS; IBA; IEA
